# regulation of axon extension involved in axon guidance

Organism: Mus musculus
Source: Gene Ontology annotations
Aspect: biological process
Evidence codes: IDA direct assay; IEA electronic annotation; IMP mutant phenotype; ISO sequence orthology

Any process that modulates the frequency, rate or extent of axon extension involved in axon guidance.

Genes annotated directly (4):
- Nrp1 (neuropilin 1): acts upstream of or within, IDA (regulates axon extension involved in axon guidance) PMID:15814794
- Plxna3 (plexin A3): involved in, IEA
- Plxna4 (plexin A4): acts upstream of or within, IMP (regulates axon extension involved in axon guidance) PMID:15814794 | involved in, IEA
- Sema3a (sema domain, immunoglobulin domain (Ig), short basic domain, secreted, (semaphorin) 3A): involved in, IDA PMID:15155748; ISO

Further genes annotated to more specific terms (13):
Bmpr2, Cxcl12, Dscam, Hdac6, Megf8, Ryk, Sema3f, Sema5a, Slit1, Vegfa, Wnt3, Wnt3a, Wnt5a

Identifier: GO:0048841
Parent terms: is a regulation of axon extension
Regulates: regulates axon extension involved in axon guidance
Child terms with annotated genes: positive regulation of axon extension involved in axon guidance (7); negative regulation of axon extension involved in axon guidance (11)
